PMC6721639 F1
Homo sapiens, Enrichr library PFOCR Pathways 2023

Study: PMC6721639
Set type: genes read from a pathway figure of a published paper
Resource: https://pfocr.wikipathways.org/

Genes (9):
CD40, CD80, TRAF5, RELB, TRAF6, CD86, RELA, IL6, TRAF3
